Gene set: ZSCAN20
Species: Homo sapiens
Database: Enrichr library Enrichr Submissions TF-Gene Coocurrence
Set type: genes that most often occur with a transcription factor in gene lists submitted by users
Resource: http://amp.pharm.mssm.edu/Enrichr

Genes (299):
ABCA1, ABHD2, ABTB2, ADGRL2, AGAP1, AGRN, AHDC1, AHNAK, AKAP12, AKAP13, ANK1, ANK3, ARHGAP24, ARHGEF10L, ARID1A, ARID1B, ARID5B, ARRDC3, ASAP1, ASPM, ATF3, ATP1A1, ATP2B4, AURKB, AUTS2,
AZIN2, BACH2, BCAR3, BCL2, BCL2L11, BCL6, BCL9, BHLHE40, BTG2, CACNA1A, CADM1, CADPS2, CAMTA1, CASZ1, CCND1, CDC42BPA, CDKN1A, CELSR1, CENPF, CHD6, CHD7, CHD9, CLIC4, COLEC11, CREB3L2,
CREB5, CROCC, CSF1, CTDSP2, CTTNBP2NL, DDIT4, DDOST, DDR2, DENND1B, DENND2B, DHRS3, DHX15, DHX8, DIP2B, DLC1, DNAJC6, DNPEP, DOCK10, DOCK9, DPYSL2, DST, DUSP1, DUSP10, DUSP5, DUSP6,
E2F2, ECE1, EDEM3, EEF2K, EFNA2, EGFR, EGLN3, EGR1, EPB41, EPHA2, EPHA4, ERC1, ERRFI1, ETS1, ETV5, FANCA, FAT1, FCHSD2, FEM1C, FGFR1, FKBP5, FLNB, FMNL2, FMO4, FN1,
FNDC3B, FNIP2, FOS, FOXN3, FOXP1, FRMD4A, FRYL, GBE1, GLI2, GPI, GSE1, HDAC4, HDAC9, HECA, HELZ, HES1, HHAT, HIVEP1, HIVEP2, HIVEP3, HOOK1, HOOK2, HSPG2, ID1, ID2,
ID3, IER5, IFFO2, IGF1R, IRF2BP2, IRS1, ITM2C, JAG1, JARID2, JUN, KANK1, KAT6B, KCNMA1, KDM4A, KIAA1217, KIF1B, KIF26B, KLF10, KLF6, KMT2B, KMT2C, LAMC1, LCOR, LEF1, LGALS12,
LMNA, LMO4, LMO7, LPAR1, LPIN1, LPP, LRCH1, LRIG1, LRP1, LRP4, LUZP1, LYST, MACF1, MAML3, MEIS1, MELTF, MGA, MGAT5, MICAL2, MLF2, MRTFA, MTCL2, MYH9, MYO1B, NAV1,
NAV2, NCOA3, NCOR2, NDRG1, NEDD4L, NF1, NFATC2, NFIA, NFIB, NFIX, NIBAN1, NIPAL3, NOTCH2, NR2F2, NR4A2, NRP2, NT5E, NUAK1, OSER1, PAFAH2, PBX1, PCDHB16, PDE4B, PDE4D, PDE4DIP,
PDPK1, PER3, PFKFB3, PHC2, PHF21A, PHLDA1, PIGU, PIK3R1, PIK3R3, PITPNM2, PITRM1, PKN1, PLEC, PLPP3, PLXNA2, POLR1B, POLR1G, POU2F1, PRDM2, PREX1, PRG2, PRKCE, PRKCSH, PRNP, PTP4A3,
PTPN14, PTPRF, PTPRJ, PTPRS, PTPRU, PUM1, PXDN, RALGAPA2, RARA, RERE, RGS3, RHOU, RREB1, SDK1, SERPINB8, SESN2, SETBP1, SGK1, SH3PXD2A, SIPA1L2, SMAD3, SMIM29, SORBS2, SORL1, SOX5,
SPEN, SPRED2, SPSB1, SRCAP, SRGAP1, SSBP3, ST3GAL1, STK40, STMN1, STON2, SULF2, SVIL, SYNE1, SYNE2, SZT2, TANC1, TANC2, TCF4, TIAM1, TINAGL1, TLE3, TLE4, TMTC2, TNRC18, TNS1,
TNS3, TRAF3, TRIB1, TRIM62, TRIO, TRPS1, TXNIP, UBE4B, UBR4, VPS13B, VPS13D, VSIG2, WDFY3, ZBTB38, ZBTB40, ZEB2, ZFHX3, ZFP36L1, ZFP36L2, ZHX2, ZMIZ1, ZMYM1, ZNF462, ZNF691
